CDC42EP1
Homo sapiens, miEAA, NPInter mature

microRNAs (19):
- hsa-miR-4271
- hsa-miR-3180-3p
- hsa-miR-1224-3p
- hsa-miR-614
- hsa-miR-652-3p
- hsa-miR-328-3p
- hsa-miR-1908-5p
- hsa-miR-3196
- hsa-miR-762
- hsa-miR-92a-2-5p
- hsa-miR-940
- hsa-miR-615-3p
- hsa-miR-877-3p
- hsa-miR-663a
- hsa-miR-1321
- hsa-miR-3130-3p
- hsa-miR-555
- hsa-miR-1291
- hsa-miR-3151-5p
